Curated Gene Ontology annotations of one organism
Evidence codes: EXP inferred from experiment; IDA direct assay; IEP expression pattern; IMP mutant phenotype; IPI physical interaction

protein-DNA complex (cellular component, GO:0032993)
- phd (Antitoxin phd): part of, IDA PMID:9915794

killing by virus of host cell by post-segregational killing (biological process, GO:0044696)
- doc (Protein kinase doc): involved in, IMP PMID:11222604

negative regulation of DNA-templated transcription (biological process, GO:0045892)
- phd: involved in, IEP PMID:20603017

symbiont-mediated evasion of host restriction-modification system (biological process, GO:0099018)
- darB (Defense against restriction protein B): involved in, IMP PMID:3029954; involved in, IMP PMID:28509398
- darA (Defense against restriction protein A): involved in, IDA PMID:3029954

symbiont-mediated suppression of host translation (biological process, GO:0039604)
- doc: involved in, IDA PMID:18398006; involved in, IMP PMID:11222604

viral capsid assembly (biological process, GO:0019069)
- darA: involved in, IDA PMID:28509398

DNA binding (molecular function, GO:0003677)
- phd: enables, IDA PMID:20603017

DNA-binding transcription repressor activity (molecular function, GO:0001217)
- phd: enables, EXP PMID:9915794

enzyme activator activity (molecular function, GO:0008047)
- ref (Recombination enhancement function protein): enables, EXP PMID:21193392

protein binding (molecular function, GO:0005515)
- doc: enables, IPI with UniProtKB:Q06253 PMID:20603017; enables, IPI with UniProtKB:P0CE47 PMID:24141193
- phd: enables, IPI with UniProtKB:Q06259 PMID:20603017

protein homodimerization activity (molecular function, GO:0042803)
- phd: enables, IDA PMID:9915794

protein serine/threonine kinase activity (molecular function, GO:0004674)
- doc: enables, IDA PMID:24448800

sequence-specific DNA binding (molecular function, GO:0043565)
- phd: enables, IDA PMID:9915794

site-specific DNA-methyltransferase (adenine-specific) activity (molecular function, GO:0009007)
- dmt (DNA N-6-adenine-methyltransferase): enables, IDA PMID:14715260; enables, IDA PMID:21048863

toxin sequestering activity (molecular function, GO:0097351)
- phd: enables, EXP PMID:20603017

type III site-specific deoxyribonuclease activity (molecular function, GO:0015668)
- res (Type III restriction-modification enzyme EcoPI Res subunit): enables, EXP PMID:11178902

Organism: Escherichia phage P1
